tlr1
Homo sapiens, Harmonizome dataset GeneRIF Biological Term Annotations

toll-like receptor 1. The protein encoded by this gene is a member of the Toll-like receptor (TLR) family which plays a fundamental role in pathogen recognition and activation of innate immunity. TLRs are highly conserved from Drosophila to humans and share structural and functional similarities. They recognize pathogen-associated molecular patterns (PAMPs) that are expressed on infectious agents, and mediate the production of cytokines necessary for the development of effective immunity. The various TLRs exhibit different patterns of expression. This gene is ubiquitously expressed, and at higher levels than other TLR genes. Different length transcripts presumably resulting from use of alternative polyadenylation site, and/or from alternative splicing, have been noted for this gene. [provided by RefSeq, Jul 2008] (NCBI Entrez Gene Database, 7096)

Set type: biological term
Association: gene-biological term associations from literature-supported statements describing functions of genes
Measurement: association by literature curation

Genes (19):
CD14, CNPY3, CNPY4, CXCL1, CXCL8, DEFB103B, FOXP3, LBP, NFKB1, TIRAP, TLR1, TLR10, TLR2, TLR3, TLR4, TLR5, TLR6, TLR7, TLR9
